# yeast

Organism: Homo sapiens
Source: Harmonizome dataset GeneRIF Biological Term Annotations
Set type: biological term
Association: gene-biological term associations from literature-supported statements describing functions of genes
Measurement: association by literature curation

Genes (377):
ABCB9, ABCD1, ABTB1, ACBD5, ACOT13, ADAM19, ADIPOQ, AFP, AGO1, AGO2, AGXT, AIG1, AKAP13, AKR1C1, AKT2, ALDH1A1, ALDH1B1, ALDH2, AMOTL1, APOA2, APOBEC3G, APP, ARAP3, ARV1, ASL,
ATAD3A, ATG13, ATG14, ATG2A, ATG9B, ATMIN, ATP5F1A, ATP7B, ATPAF2, ATXN3, ATXN7, BAX, BAZ1A, BCL2L1, BECN1, BIN1, BIN3, BMS1, BTF3, BUB1, CALY, CASP10, CBR4, CCT5, CCZ1,
CDC14B, CDC25C, CDC34, CDC73, CEPT1, CFTR, CHCHD4, CHD1, CHRNA1, CHRNA4, CHRNA7, CHRNB2, CKB, CLEC4E, CLEC7A, CLEC9A, CLIP1, CLP1, CNOT1, CNOT4, CNOT6, CNOT8, COQ2, COX18, COX19,
COX6A1, CRCP, CREM, CRISP2, CRYZ, CRYZL1, CSN3, CSNK2A1, CST3, CTDNEP1, CTNS, CUL4A, CYB5A, CYP11B2, CYP17A1, CYP21A2, CYP2D6, CYP3A4, DAXX, DBF4B, DCLRE1A, DDX10, DERL2, DHDDS, DHX35,
DKC1, DNA2, DNAJA1, DNAJB11, DNAJC2, DNASE1L1, DNLZ, DPH5, DPH6, DPP3, EBNA1BP2, ECD, EEF1A1, EEF1A2, EEF2, EIF3B, EIF4A3, EIF4E2, EIF4G2, EPB41L2, ESCO1, ESR1, FADS1, FAF2, FAM161A,
FANCM, FARSB, FASTKD4, FBH1, FCGR1A, FH, FLT1, FMO3, FMR1, FTSJ1, FUS, FZD1, GAPDH, GBP2, GEN1, GNAS, GNB5, GRB7, GTF2A1, GTPBP3, GZMB, H2AZ1, H2BC8, HASPIN, HEMK2,
HINT1, HLTF, HMGB2, HMGCR, HNRNPD, HNRNPL, HSD17B8, HSP90AA1, HSP90AB1, HSPA9, HTN3, HTT, HUS1, IGLC1, IL17A, IL18, IL1B, ING1, INHBA, INO80, INO80C, INPPL1, ISY1, ITGAM, KAT2A,
KIF18A, KMT2A, LAS1L, LATS1, LCMT2, LETMD1, LMNA, LPIN1, MAF1, MAFF, MAPK7, MAPRE2, MAPT, MARCHF6, MAU2, MBL2, MCM2, MCM3AP, MCM4, MED21, METAP1, METTL17, MICOS10, MIP, MLH1,
MON1B, MPL, MR1, MSH2, MSH6, MSRA, MST1, MT-ATP6, MTM1, MUS81, MUTYH, MVP, MX1, NAA10, NAA40, NAT1, NBN, NEDD4, NF1, NGFR, NGLY1, NMNAT3, NOD2, NOM1, NOP53,
NOP58, NPPB, NPY4R, NSA2, NUDC, OAZ1, OR3A1, ORC6, OXR1, PAQR5, PAQR7, PAQR8, PARP1, PATL1, PAX3, PCNA, PCTP, PDLIM1, PDX1, PES1, PIAS1, PIF1, PIGX, PIN1, PITRM1,
PLK1, PML, POLG, POLH, POLI, POLN, PPP1R2, PPP2CA, PPP6C, PRIM2, PRPF19, PRPF3, PRPF40A, PRPF8, PTGS2, PTPN2, RAB1A, RAD51, RAD52, RAD54B, RALGDS, RASD1, RBBP8, RCAN3, RCHY1,
REEP3, RFT1, RGN, RGS5, RILP, RIPK2, RNF20, RNF8, RP9, RPS5, RPSA, RRP15, RRP9, RTEL1, RUVBL1, RUVBL2, SACS, SDAD1, SDF4, SEC16A, SELENOP, SEPTIN4, SEPTIN5, SEPTIN7, SEPTIN8,
SERPINA1, SERPINF1, SERTAD1, SETX, SH3D19, SHBG, SHPRH, SIRT1, SIRT2, SLBP, SLC12A1, SLC12A6, SLC25A4, SLC25A5, SLC25A6, SLC29A1, SLC31A1, SLC9B2, SLX4, SNAI2, SNCA, SOD1, SORBS1, SORD, SOX2,
SQSTM1, SRA1, SRC, SRPK1, SSB, STAT1, STATH, SUMO1, SUMO2, TADA2B, TADA3, TAF1B, TAFAZZIN, TARDBP, TBP, TBX5, TDP1, TERC, TERT, TGM2, THOC1, TIMELESS, TIMM10, TIMM22, TIMM9,
TIPIN, TIPRL, TM7SF2, TNNI3, TOLLIP, TOMM34, TP53, TRAF3, TRAPPC1, TRMU, TSTD1, TUBB, TXNL4A, TYW2, UBB, UBE2G2, ULK1, UPF1, VCP, VDAC1, VPS33B, WASL, YWHAE, YWHAQ, YWHAZ,
ZHX1, ZNF239
